GO term: RNA polymerase II, holoenzyme
Species: Xenopus laevis
Database: Gene Ontology annotations
Description: A nuclear DNA-directed RNA polymerase complex containing an RNA polymerase II core enzyme as well as additional proteins and transcription factor complexes, that are capable of promoter recognition and transcription initiation from an RNA polymerase II promoter in vivo. These additional components may include general transcription factor complexes TFIIA, TFIID, TFIIE, TFIIF, or TFIIH, as well as Mediator, SWI/SNF, GCN5, or SRBs and confer the ability to recognize promoters.
Identifier: GO:0016591
Synonyms: DNA-directed RNA polymerase II, holoenzyme
Parent terms: is a nuclear DNA-directed RNA polymerase complex
Child terms with annotated genes: RNA polymerase II, core complex (11); transcription factor TFIID complex (14); transcription factor TFIIA complex (5); transcription factor TFIIE complex (1); transcription factor TFIIF complex (2); transcription factor TFIIH holo complex (5); Cdc73/Paf1 complex (9)
Aspect: cellular component
Evidence codes: IEA electronic annotation

Genes annotated directly (1):
- gtf2f2.S (general transcription factor IIF subunit 2 S homeolog): part of, IEA

Further genes annotated to more specific terms (46):
- polr2f.L (polymerase (RNA) II subunit F L homeolog)
- gtf2f2.L (general transcription factor IIF subunit 2 L homeolog)
- taf1.L (TATA-box binding protein associated factor 1 L homeolog)
- taf2.L (TATA-box binding protein associated factor 2 L homeolog)
- polr2i.S (polymerase (RNA) II subunit I S homeolog)
- skic8.L (SKI8 subunit of superkiller complex L homeolog)
- taf8.S (TATA-box binding protein associated factor 8 S homeolog)
- polr2f.S (polymerase (RNA) II subunit F S homeolog)
- taf4b.S (TATA-box binding protein associated factor 4b S homeolog)
- leo1.S (LEO1 homolog, Paf1/RNA polymerase II complex component S homeolog)
- paf1.L (PAF1 homolog, Paf1/RNA polymerase II complex component L homeolog)
- polr2i.L (polymerase (RNA) II subunit I L homeolog)
- taf4.L (TATA-box binding protein associated factor 4 L homeolog)
- gtf2a2.L (general transcription factor IIA 2 L homeolog)
- gtf2e2.L (general transcription factor IIE subunit 2 L homeolog)
- tbp.L (TATA-box binding protein L homeolog)
- polr2d.L (polymerase (RNA) II (DNA directed) polypeptide D L homeolog)
- taf6l.S (TATA-box binding protein associated factor 6 like S homeolog)
- taf12.L (TATA-box binding protein associated factor 12 L homeolog)
- cdc73.L (cell division cycle 73 L homeolog)
- taf4.S (TATA-box binding protein associated factor 4 S homeolog)
- gtf2a1.L (general transcription factor IIA 1 L homeolog)
- ctr9.S (CTR9 homolog, Paf1/RNA polymerase II complex component S homeolog)
- polr2h.L (polymerase (RNA) II subunit H L homeolog)
- mnat1.L (MNAT1, CDK activating kinase assembly factor L homeolog)
- polr2e.L (polymerase (RNA) II (DNA directed) polypeptide E, 25kDa L homeolog)
- gtf2a1.S (general transcription factor IIA 1 S homeolog)
- rtf1.L (RTF1 homolog, Paf1/RNA polymerase II complex component L homeolog)
- polr2l.S (RNA polymerase II, I and III subunit L gene 1 S homeolog)
- polr2j.L (polymerase (RNA) II (DNA directed) polypeptide J, 13.3kDa L homeolog)
- polr2h.S (polymerase (RNA) II subunit H S homeolog)
- polr2l.L (RNA polymerase II, I and III subunit L gene 1 L homeolog)
- leo1.L (LEO1 homolog, Paf1/RNA polymerase II complex component L homeolog)
- skic8.S (SKI8 subunit of superkiller complex S homeolog)
- gtf2h3.L (general transcription factor IIH subunit 3 L homeolog)
- taf11.S (TATA-box binding protein associated factor 11 S homeolog)
- gtf2h2.S (general transcription factor IIH subunit 2 S homeolog)
- gtf2a1l.L (general transcription factor IIA 1-like L homeolog)
- gtf2a2.S (general transcription factor IIA 2 S homeolog)
- cdk7.L (cyclin-dependent kinase 7 L homeolog)
- ccnh.L (cyclin H L homeolog)
- taf7L.L (TATA-box binding protein associated factor 7 like L homeolog)
- cdc73.S (cell division cycle 73 S homeolog)
- taf6.L (TATA-box binding protein associated factor 6 L homeolog)
- taf12.S (TATA-box binding protein associated factor 12 S homeolog)
- taf2.S (TATA-box binding protein associated factor 2 S homeolog)
